establishment of body hair planar orientation
Homo sapiens, Gene Ontology annotations

Orientation of body hairs, projections from the surface of an organism, such that the hairs all point in a uniform direction along the surface.

Identifier: GO:0048105
Parent terms: is a establishment of body hair or bristle planar orientation
Aspect: biological process
Evidence codes: ISS sequence or structural similarity

Genes annotated directly (1):
- CELSR1 (cadherin EGF LAG seven-pass G-type receptor 1): acts upstream of or within, ISS
